Organism: Mus musculus
Source: Enrichr library MGI Mammalian Phenotype Level 4 2024
Set type: genes associated with a phenotype
Resource: http://www.informatics.jax.org/

Genes (38):
Stk26, Tpo, Pten, Wdhd1, Chtop, Hoxa3, Fas, Pax8, Slc5a5, Pax3, Col4a2, Psph, Lrpap1, Slc26a4, Prlr, Fgf14, Chrd, Ret, Prrc2b, Tcirg1, Mybphl, MORC2, Hhex, Btbd3, Lamtor4,
Tulp4, Runx2, Mmp15, Ctsl, Mogs, Fbxw9, Ap1g1, Cfap161, Ctsb, Wfs1, Rhobtb1, Cirsr, Slc30a10

Gene set: Abnormal Thyroid Gland Morphology MP:0000681
